Organism: Mus musculus
Source: miEAA, GO Annotations indirect mature

microRNAs (7):
mmu-miR-124-3p, mmu-miR-1264-3p, mmu-miR-181a-5p, mmu-miR-1a-3p, mmu-miR-425-5p, mmu-miR-503-5p, mmu-miR-541-5p

microRNA set: cellular response to gonadotropin stimulus (GO:0071371)
